MP_PERSISTENT_HYALOID_ARTERY
Mus musculus, MSigDB 2026.2.Mm, Mammalian Phenotype Ontology

incomplete regression of the hyaloid artery, usually accompanied by persistence of the hyperplastic primary vitreous; small remnants of the artery may remain with free remnants sometimes seen as floating material (aka muscae volitantes); an anterior remnant of the hyaloid artery can be seen as Mittendorf's dot, a small pinpoint-like scar on the posterior surface of the lens; a posterior remnant may be seen where the artery left the optic disc, and is known as Bergmeister's papilla

Exact source: MP:0012538

Members (5):
- Sema3e (sema domain, immunoglobulin domain (Ig), short basic domain, secreted, (semaphorin) 3E)
- Socs7 (suppressor of cytokine signaling 7)
- Mcph1 (microcephaly, primary autosomal recessive 1)
- Cryba1 (crystallin, beta A1)
- Ahr (aryl-hydrocarbon receptor)
